Organism: Homo sapiens
Source: Harmonizome dataset Pathway Commons Protein-Protein Interactions
Set type: interacting protein
Association: protein-protein associations from low-throughput or high-throughput protein-protein interaction data
Measurement: association by data aggregation

Genes (94):
- ATP2B1 (ATPase plasma membrane Ca2+ transporting 1)
- ATP2B4 (ATPase plasma membrane Ca2+ transporting 4)
- CATSPER3 (cation channel sperm associated 3)
- HTR3A (5-hydroxytryptamine receptor 3A)
- CACNA1D (calcium voltage-gated channel subunit alpha1 D)
- P2RX1 (purinergic receptor P2X 1)
- CACNB2 (calcium voltage-gated channel auxiliary subunit beta 2)
- MCOLN3 (mucolipin TRP cation channel 3)
- CNGA1 (cyclic nucleotide gated channel subunit alpha 1)
- TPCN2 (two pore segment channel 2)
- TRPM2 (transient receptor potential cation channel subfamily M member 2)
- CACNA1A (calcium voltage-gated channel subunit alpha1 A)
- CLIC2 (CLIC family member 2)
- EXOC8 (exocyst complex component 8)
- ITPR2 (inositol 1,4,5-trisphosphate receptor type 2)
- ACTG2 (actin gamma 2, smooth muscle)
- CACNA2D3 (calcium voltage-gated channel auxiliary subunit alpha2delta 3)
- SOD2 (superoxide dismutase 2)
- ITPR3 (inositol 1,4,5-trisphosphate receptor type 3)
- CACNA1B (calcium voltage-gated channel subunit alpha1 B)
- TRPV3 (transient receptor potential cation channel subfamily V member 3)
- EXOC3 (exocyst complex component 3)
- ACTB (actin beta)
- ACTBL2 (actin beta like 2)
- HTR3C (5-hydroxytryptamine receptor 3C)
- TRPM8 (transient receptor potential cation channel subfamily M member 8)
- ACTC1 (actin alpha cardiac muscle 1)
- RYR3 (ryanodine receptor 3)
- CDK2 (cyclin dependent kinase 2)
- CATSPERG (catsper channel auxiliary subunit gamma)
- TRPC7 (transient receptor potential cation channel subfamily C member 7)
- MYLK2 (myosin light chain kinase 2)
- TRPC3 (transient receptor potential cation channel subfamily C member 3)
- CATSPER2 (cation channel sperm associated 2)
- CACNB1 (calcium voltage-gated channel auxiliary subunit beta 1)
- HTR3D (5-hydroxytryptamine receptor 3D)
- TRPC5 (transient receptor potential cation channel subfamily C member 5)
- ACTA1 (actin alpha 1, skeletal muscle)
- MCOLN2 (mucolipin TRP cation channel 2)
- STIM1 (stromal interaction molecule 1)
- TRPA1 (transient receptor potential cation channel subfamily A member 1)
- TRDN (triadin)
- TRPV4 (transient receptor potential cation channel subfamily V member 4)
- TRPC1 (transient receptor potential cation channel subfamily C member 1)
- EXOC6 (exocyst complex component 6)
- TRPM1 (transient receptor potential cation channel subfamily M member 1)
- ACTG1 (actin gamma 1)
- TPCN1 (two pore segment channel 1)
- TRPM7 (transient receptor potential cation channel subfamily M member 7)
- MYBPC2 (myosin binding protein C2)
- ATP2B3 (ATPase plasma membrane Ca2+ transporting 3)
- ORAI1 (ORAI calcium release-activated calcium modulator 1)
- TRPV1 (transient receptor potential cation channel subfamily V member 1)
- SRI (sorcin)
- CATSPERD (catsper channel auxiliary subunit delta)
- MYLK3 (myosin light chain kinase 3)
- CNGB1 (cyclic nucleotide gated channel subunit beta 1)
- CATSPER1 (cation channel sperm associated 1)
- EXOC4 (exocyst complex component 4)
- TRPM6 (transient receptor potential cation channel subfamily M member 6)
- MYLK (myosin light chain kinase)
- EXOC1 (exocyst complex component 1)
- EXOC7 (exocyst complex component 7)
- TRPC4AP (transient receptor potential cation channel subfamily C member 4 associated protein)
- RYR1 (ryanodine receptor 1)
- RALA (RAS like proto-oncogene A)
- EXOC5 (exocyst complex component 5)
- CATSPER4 (cation channel sperm associated 4)
- HTR3B (5-hydroxytryptamine receptor 3B)
- ATP2B2 (ATPase plasma membrane Ca2+ transporting 2)
- RYR2 (ryanodine receptor 2)
- MCOLN1 (mucolipin TRP cation channel 1)
- CATSPERB (catsper channel auxiliary subunit beta)
- CACNG2 (calcium voltage-gated channel auxiliary subunit gamma 2)
- FKBP1B (FKBP prolyl isomerase 1B)
- CACNB4 (calcium voltage-gated channel auxiliary subunit beta 4)
- CACNA1C (calcium voltage-gated channel subunit alpha1 C)
- TRPC6 (transient receptor potential cation channel subfamily C member 6)
- CALM1 (calmodulin 1)
- CACNA1E (calcium voltage-gated channel subunit alpha1 E)
- CACNG4 (calcium voltage-gated channel auxiliary subunit gamma 4)
- ITPR1 (inositol 1,4,5-trisphosphate receptor type 1)
- ACTA2 (actin alpha 2, smooth muscle)
- TRPM3 (transient receptor potential cation channel subfamily M member 3)
- CACNB3 (calcium voltage-gated channel auxiliary subunit beta 3)
- TRPV2 (transient receptor potential cation channel subfamily V member 2)
- PHB2 (prohibitin 2)
- EXOC2 (exocyst complex component 2)
- CACNA2D2 (calcium voltage-gated channel auxiliary subunit alpha2delta 2)
- UBC (ubiquitin C)
- TRPC4 (transient receptor potential cation channel subfamily C member 4)
- TRPV6 (transient receptor potential cation channel subfamily V member 6)
- TRPV5 (transient receptor potential cation channel subfamily V member 5)
- MYO1C (myosin IC)

Gene list: MYH8
myosin, heavy chain 8, skeletal muscle, perinatal. Myosins are actin-based motor proteins that function in the generation of mechanical force in eukaryotic cells. Muscle myosins are heterohexamers composed of 2 myosin heavy chains and 2 pairs of nonidentical myosin light chains. This gene encodes a member of the class II or conventional myosin heavy chains, and functions in skeletal muscle contraction. This gene is predominantly expressed in fetal skeletal muscle. This gene is found in a cluster of myosin heavy chain genes on chromosome 17. A mutation in this gene results in trismus-pseudocamptodactyly syndrome. [provided by RefSeq, Sep 2009] (NCBI Entrez Gene Database, 4626)
Link: http://www.ncbi.nlm.nih.gov/gene/4626
